GO term: clathrin vesicle coat
Species: Danio rerio
Database: Gene Ontology annotations
Description: A clathrin coat found on a vesicle.
Identifier: GO:0030125
Parent terms: is a clathrin coat; is a vesicle coat; part of clathrin-coated vesicle membrane
Child terms with annotated genes: clathrin coat of endocytic vesicle (5); clathrin coat of trans-Golgi network vesicle (10)
Aspect: cellular component
Evidence codes: IBA biological aspect of ancestor

Genes annotated directly (3):
- epn1a (epsin 1a): part of, IBA
- epn3b (epsin 3b): part of, IBA
- necap2 (NECAP endocytosis associated 2): part of, IBA

Further genes annotated to more specific terms (13):
ap1s3a, cltcb, cltca, ap1m1, ap2m1a, slc18a3b, slc18a3a, ap2a1, ap1g2, cltcl1, aftpha, ap2m1b, cltb
